Bardet-Biedl syndrome 3
Homo sapiens, Rat Genome Database disease ontology annotations

A Bardet-Biedl syndrome that has material basis in homozygous mutation in the ARL6 gene on chromosome 3q11.

Identifier: DOID:0110125
Synonyms: BBS3
Parent terms: is a Bardet-Biedl syndrome
Evidence codes: EXP inferred from experiment; IAGP association of genotype and phenotype; ISS sequence or structural similarity

Genes annotated directly (1):
- ARL6 (ARF like GTPase 6): EXP from CTD; IAGP from ClinVar; IAGP from OMIM; 10 more
